Organism: Homo sapiens
Source: Harmonizome dataset GeneRIF Biological Term Annotations
Set type: biological term
Association: gene-biological term associations from literature-supported statements describing functions of genes
Measurement: association by literature curation

Genes (282):
F12 FGF2 FOXO3 SERPINB2 AGTR2 MAPK3 GJA1 ITGB2 FGG FN1 CLCN3 TNNT2 HSPG2 CNR2 CDH5 MMP9 KLF2 BMP4 F7 CD44 EDNRB CXCL3 CHKA C5 ANGPT2
CXCL8 ITGB5 RAC1 MXRA8 CRP HMGB1 MYC VWF NPPA PROS1 INHBB IFNL3 EPHB4 CCL2 MMP2 CYP2C9 CXADR FHL5 BCAR1 MAPKAPK3 KISS1 SERPINF1 ACE EDN1 DEFB4A
CALR MMP1 CXCL5 TNFRSF12A CXCL12 FOS AGTR1 F11 HMOX1 TP53 NOTCH4 ALOX5 IL18 FAS VEGFD PPARG HAMP TGM2 HEPH MIR19B1 UCN MIR155 EGFL7 IFNB1 PIK3CG
CITED2 PTGER1 TET2 CCN4 CXCR4 MX1 NOS2 TNFSF14 SIRT1 EOLA1 ITGA4 TNFRSF10A GSK3B S1PR1 IL6 PTGFR IL10 CXCL1 SERPINC1 STAT3 ITGAV SLC29A2 BMX MIR34A INHA
VCAN MIR143 PON1 SP1 AGER F3 PTEN RORA VTN NMS EDNRA APOA5 UTS2 MTRR SPP1 MIR299 EPAS1 P4HB VASH1 IGFBP3 MIR19A NOS3 ITGB1 ANXA5 JAK2
GDF15 MAPK8 ARG2 RELA SERPING1 F2R NFKB1 PLG NR2F2 EZH2 F5 IGF1 F10 PTK2B PTGIR VCAM1 TNFSF11 PLAUR OSM FLT1 PLAT F2RL1 NDRG1 TIMP1 ALB
ARHGEF2 MAPK14 EPCAM RHOA PTGER4 CCN1 MIRLET7C PPIA PTGS2 GATA6 PRKCD INHBA CDKN1B ESR2 RAP1A SST ITGB3 ANXA2 SOCS3 EFNB2 P2RY12 BMP2 ICAM1 VEGFA PROC
PDCD1 THY1 ZYX PPP1R12A ADRA2B MTHFR TNFRSF10B TNFAIP3 SMAD6 SGK1 HMGCR FOXC2 SELE CCL22 CAT EPHA2 CXCL6 AHR MIR361 CD68 COL3A1 TIMP2 ECE1 CREB1 TNFSF12
RAPGEF3 FGA SERPINE1 KDR S100A13 VKORC1 MIR146A BIRC3 PROK1 JUN MIR145 NAMPT MIR214 PAK1 MAPK1 PF4 F2 CTSL KRT8 RBP4 ESR1 HIF1A CCN2 MIR17 THBS1
NOS1 ITGA5 PXN TGFB1 AGT CFH SYNM HSD11B1 TNFRSF11B TNF GCK CD74 TFPI BSG INS XBP1 TIMP3 REN APOE CASP3 MIR29A BIRC5 LTBR LPA ITGA2
CYBB MMP3 CYP4V2 PLAU SEPTIN11 F8 PTK2 DCN FGF1 THBD NOX4 TNFRSF14 TERT ADAMTS13 LEP BGN SUSD6 TLR4 ITGB4 TGM1 SH2B3 TYMP PLCG1 CLDN5 UBE2C
F9 PROCR PRCP PRKCZ PECAM1 GSTK1 LOXL1

Set: vein
Any of the tubular branching vessels that carry blood from the capillaries toward the heart. (BRENDA Tissue and Enzyme Source Ontology, BTO_0000234)
